hyphal growth: decreased (carvacrol)
Candida albicans SC5314, Candida Genome Database phenotype annotations

Parent terms: is a hyphal growth: decreased

Genes whose perturbation gives this phenotype (1):
- ARO1 (Aro1p): repressible, heterozygous diploid, classical genetics, Under repressive conditions and in the presence of carvacol PMID:39918333
